Relations of Homo sapiens CLDN7 in curated interaction databases, through Pathway Commons

CLDN7 interacts with AIG1 (IntAct/BioGRID) [PMID 32296183]; ANKRD46 (IntAct/BioGRID) [PMID 32296183]; APOD (IntAct/BioGRID) [PMID 32296183]; AQP2 (BioGRID) [PMID 28931009]; ASGR1 (IntAct/BioGRID) [PMID 32296183]; BCL2L2 (IntAct/BioGRID) [PMID 32296183]; BCL2L2-PABPN1 (IntAct/BioGRID) [PMID 32296183]; BET1 (IntAct/BioGRID) [PMID 32296183]; BMP10 (IntAct/BioGRID) [PMID 32296183]; C3orf52 (IntAct/BioGRID) [PMID 32296183]; CD53 (IntAct/BioGRID) [PMID 32296183]; CD72 (IntAct/BioGRID) [PMID 32296183]; CLN6 (IntAct/BioGRID) [PMID 32296183]; CMTM5 (IntAct/BioGRID) [PMID 32296183]; CNIH1 (IntAct/BioGRID) [PMID 32296183]; COL4A5 (IntAct/BioGRID) [PMID 32296183]; CTBP1 (BioGRID) [PMID 36688959]; CXCL16 (BioGRID) [PMID 32296183]; CXCL9 (IntAct/BioGRID) [PMID 32296183]; CYB561A3 (IntAct/BioGRID) [PMID 32296183]; CYB561D2 (IntAct/BioGRID) [PMID 32296183]; CYB5B (IntAct/BioGRID) [PMID 32296183]; CYBC1 (IntAct/BioGRID) [PMID 32296183]; EDDM3B (IntAct/BioGRID) [PMID 32296183]; EMP3 (IntAct/BioGRID) [PMID 32296183].
CLDN7 interacts with EPCAM (BioGRID/HPRD) [PMID 16054130, 33961781]; ERG28 (IntAct/BioGRID) [PMID 32296183]; ERMP1 (IntAct/BioGRID) [PMID 32296183]; FAXDC2 (IntAct/BioGRID) [PMID 32296183]; FXYD6 (IntAct/BioGRID) [PMID 32296183]; GIMAP5 (IntAct/BioGRID) [PMID 32296183]; GLP1R (BioGRID) [PMID 26272612]; GPR37L1 (IntAct/BioGRID) [PMID 32296183]; HGD (IntAct/BioGRID) [PMID 21988832]; IGFBP5 (IntAct/BioGRID) [PMID 32296183]; ITM2A (IntAct/BioGRID) [PMID 32296183]; JAGN1 (IntAct/BioGRID) [PMID 32296183]; LAT (IntAct/BioGRID) [PMID 32296183]; LEPROTL1 (IntAct/BioGRID) [PMID 32296183]; LPAR3 (IntAct/BioGRID) [PMID 32296183]; LSMEM2 (IntAct/BioGRID) [PMID 32296183]; MAL (IntAct/BioGRID) [PMID 32296183]; MALL (IntAct/BioGRID) [PMID 32296183]; MFSD5 (IntAct/BioGRID) [PMID 32296183]; MS4A13 (IntAct/BioGRID) [PMID 32296183]; NDUFB11 (IntAct/BioGRID) [PMID 32296183]; NIPAL4 (IntAct/BioGRID) [PMID 32296183]; NKG7 (IntAct/BioGRID) [PMID 32296183]; NNT (BioGRID) [PMID 33961781]; OLFM4 (IntAct/BioGRID) [PMID 32296183].
CLDN7 interacts with PGAP2 (IntAct/BioGRID) [PMID 32296183]; PLN (IntAct/BioGRID) [PMID 32296183]; RHOXF2 (IntAct/BioGRID/HPRD) [PMID 16189514]; RPRM (IntAct/BioGRID) [PMID 32296183]; RTP2 (IntAct/BioGRID) [PMID 32296183]; SCAMP4 (IntAct/BioGRID) [PMID 32296183]; SCARB1 (IntAct/BioGRID) [PMID 28514442]; SCARF1 (IntAct/BioGRID) [PMID 32296183]; SEC22B (IntAct/BioGRID) [PMID 32296183]; SERTM1 (IntAct/BioGRID) [PMID 32296183]; SLC38A7 (IntAct/BioGRID) [PMID 32296183]; SYNE4 (IntAct/BioGRID) [PMID 25416956]; TACSTD2 (IntAct/BioGRID) [PMID 20651236, 33961781]; TJP1 (BioGRID/HPRD) [PMID 10601346]; TMEM100 (IntAct/BioGRID) [PMID 32296183]; TMEM11 (IntAct/BioGRID) [PMID 32296183]; TMEM128 (IntAct/BioGRID) [PMID 32296183]; TMEM140 (IntAct/BioGRID) [PMID 32296183]; TMEM147 (IntAct/BioGRID) [PMID 32296183]; TMEM44 (IntAct/BioGRID) [PMID 32296183]; TMEM60 (IntAct/BioGRID) [PMID 32296183]; TMEM97 (IntAct/BioGRID) [PMID 32296183]; TNF (IntAct/BioGRID) [PMID 32296183]; TOP3B (BioGRID) [PMID 35748872]; TRARG1 (BioGRID) [PMID 32296183].
CLDN7 interacts with TSPAN15 (BioGRID) [PMID 33961781]; TSPAN33 (IntAct/BioGRID) [PMID 32296183]; UBIAD1 (IntAct/BioGRID) [PMID 32296183]; UNC93B1 (IntAct/BioGRID) [PMID 32296183]; UPK1B (IntAct/BioGRID) [PMID 32296183]; UPK2 (IntAct/BioGRID) [PMID 32296183]; VAMP3 (IntAct/BioGRID) [PMID 32296183]; VAMP5 (IntAct/BioGRID) [PMID 32296183]; VSTM1 (IntAct/BioGRID) [PMID 32296183].